abnormality of the outer ear
Homo sapiens, Harmonizome dataset HPO Gene-Disease Associations

An abnormality of the external ear. (Human Phenotype Ontology, HP_0000356)

Link: http://compbio.charite.de/hpoweb/showterm?id=HP:0000356
Set type: phenotype
Association: gene-phenotype associations by mapping disease genes to disease phenotypes
Measurement: association by data aggregation

Genes (579):
HCCS BRWD3 STAC3 ALDH18A1 C12orf57 NIPBL ACP5 PIGN MAN2B1 BDNF AHDC1 COL6A3 QARS BMP2 ATPAF2 TSHZ1 BMP1 B3GAT3 EXT1 FIG4 RAB23 RPL35A GNAI3 PTEN FBN1
TPM2 NPHP1 B4GALT7 ABHD5 GATA4 SOX9 DOCK6 FRAS1 MPLKIP ETFA EFTUD2 PIK3R1 RAB18 FANCI FANCL MT-CO2 ATP7A HBA2 ALX4 INSR MEOX1 OPHN1 ANKRD11 ZDHHC9 FKTN
VPS13B HDAC8 SEMA3E EVC2 KIF7 DPP6 STAMBP ETFDH RPGRIP1 PEX5 BUB1 EHMT1 OFD1 GATA1 BCOR MT-ND1 LIMK1 ORC1 WDR35 ECE1 COL3A1 NSUN2 ABCD3 ZBTB24 SMOC1
MMACHC KCTD1 PEX6 RAB3GAP2 VPS33B SIX5 FOXL2 ZBTB20 SF3B4 PAFAH1B1 WNT7A FKRP PXDN PTF1A TBX15 TBX1 FMR1 TCF4 MGP LETM1 ABCA12 CUL7 FANCE MAPK1 CD79B
GATA6 KCNJ1 BLNK GJB4 ARID1B GJA5 HRAS HSD17B4 GLI2 BBIP1 ALOX12B BMPER RAB40AL ACTG2 ESCO2 FANCA PEX1 CDT1 ITGA8 RBM8A PCNT TTC8 FANCD2 POMT2 TMCO1
ERCC8 SRD5A3 FGF20 CDKN1C ATRIP EZH2 DOCK7 ERCC1 FANCB BCR KMT2A RET GJA1 GLUL PIEZO2 B3GLCT RAD51C BBS1 TRPS1 RNASEH2A EIF2AK3 FGD1 TBX22 EBP OCRL
NALCN NECTIN1 GPC4 IGHM PLEC TRPV4 CCDC22 TNNT3 CANT1 SOS1 TBC1D24 MBD5 DIS3L2 MEIS2 IGLL1 RIPK4 SEPTIN9 ORC6 RAF1 TMEM231 UPF3B COL2A1 MED12 STRA6 CEP41
TFAP2A CRPPA PAK3 ATR SATB2 RBBP8 HGD PAX1 ZEB2 PEX12 ATP6V0A2 HOXD13 MECP2 HMGB3 TWIST1 CLCF1 ERCC4 LRP2 COL6A1 NELFA NIN GNS CBL BUB1B DCAF17
XYLT1 FANCC PEX10 RPGRIP1L ROR2 SRCAP SLC26A2 CCNQ CHRND YWHAE PYCR1 RAPSN SLC16A2 BRIP1 ZIC2 CCDC8 PHF6 FGFR2 CYP4F22 RECQL4 WDR19 ANTXR1 FGFR1 LZTFL1 TMEM138
POC1A WDPCP ACOX1 PEX11B HSPG2 CRLF1 MBTPS2 RBM10 CPT2 SOST ZNF423 PEX13 SMC1A GNE TBL2 PIGL BRCA2 COL1A1 FBN2 MT-TW RMRP ETFB PTPN11 BUB3 GJB6
CAMKMT NKX2-5 LMBRD1 CLIC2 UBE3B ZMPSTE24 MT-ND4 CC2D2A IGBP1 SMC3 SCARF2 ACTB VSX1 ARL6 SALL1 SH3PXD2B ATRX TCOF1 COL5A1 SMS NOTCH2 CLIP2 CHST3 PIGV PHGDH
MKS1 CITED2 FANCM RAB3GAP1 GDF1 BPNT2 CASK HBA1 CD96 INPP5E ZBTB18 PEX16 COMT POMK TBX4 MT-ND5 PSAT1 MESP2 TCTN1 CHN1 TUBGCP6 SLC12A6 SHOC2 HDAC6 GPC6
BBS7 DNMT3B MRPS22 BBS4 LRRC8A IRX5 GBA1 FAT4 MT-TF ACAN SLC2A10 PALB2 GP1BB MKKS BBS9 BBS2 RB1 RXYLT1 TP63 SIM1 TCTN2 TMEM237 SLX4 NHS LIG4
ERCC6 KIF22 BAZ1B FGFR3 CHD7 SPRED1 PKHD1 COL5A2 NDE1 SLC3A1 EPG5 PLOD3 POMGNT1 RPS6KA3 MID2 ALG3 WNT3 FAM20C DSE AMER1 TMEM70 OCLN TMEM67 CTNND2 PEX26
PIGA TAFAZZIN KAT6B SIX6 CHRNE ADSL ALX1 PORCN CSPP1 IFT27 DLL3 HES7 B9D2 NEB PREPL CHRNG PSMB8 ZFPM2 ASCL1 GTF2IRD1 GRIP1 CEP152 GK PLCB4 MT-ND6
POLR1C TBX2 BLM UMPS BRAF TTI2 ZNF81 A2ML1 NF1 CAMTA1 MVK BBS12 ORC4 CHL1 JAG1 KIFBP DHCR24 MT-TS2 DHCR7 MPST CD79A PEX2 HHAT SKI EVC
LFNG SIX1 UFD1 POR NSD2 FLNB B9D1 GDNF PRRX1 CRKL HOXA2 SMAD4 MYH3 FGF3 ZC4H2 LRP4 AP3B1 CHUK AHI1 SLC9A6 LMNA GPC3 SEMA5A IL1RAPL1 PTDSS1
MRPS16 COL4A1 CHRNA7 CPLANE1 COL6A2 COL11A2 NFIX PAX2 EFEMP2 CEP290 EPHX1 TBC1D20 SALL4 ITCH PEX3 CCBE1 MAP2K2 RNU4ATAC POMT1 KRAS LBR ARX TBCE B3GNT1 NSDHL
EDN1 FAM111A PQBP1 GLE1 COG1 RIT1 CREBBP MT-CO3 SLC6A8 ASNS KDM6A GSC SOX2 COX7B B3GALNT2 TRIM32 FANCG SKIC3 COL11A1 MT-TL1 ANK1 NBN ADAMTS18 NSD1 GATA5
CRBN AP4E1 PRDM16 FGF10 RPL26 EIF4A3 LIFR CTSD HOXA13 DDX11 DHODH DST FANCF TCTN3 VIPAS39 FBXL4 MAP2K1 UBA1 TMEM216 ARL13B WNT5A PEX19 HIRA PPM1B GJB3
GABRD EDN3 CILK1 FOXG1 DCHS1 PMM2 CHST14 ERF PTCH1 PTH1R NAA10 KANSL1 EYA1 ARVCF PEX14 ADAMTSL2 HYLS1 ELN RFC2 ASXL1 FLNA NDP TGM1 DOK7 BHLHA9
SETBP1 CHRNA1 PDE6D MT-TH PIK3CA AGA KMT2D BBS10 GJB2 GTF2I TCF3 MT-TQ POMGNT2 POLR1D OTX2 TNNI2 ATIC LARGE1 HOXB1 RARB LIPN NIPAL4 RAD21 SNAP29 COL7A1
SHANK3 MEGF8 PHOX2B MT-TS1 OBSL1 KDM5C TFAP2B MT-CO1 MGAT2 MEF2C ALX3 FREM2 CPAP CEP57 SDCCAG8 NRAS BBS5 RAI1 CNTN4 GLI3 KIF11 AKT1 PGAP1 CDC6 WASHC5
KCNAB2 KCNJ2 MYCN BMP4
